Disease: fibroma
Species: Drosophila melanogaster
Database: Alliance of Genome Resources disease annotations
Description: A connective tissue benign neoplasm composed of fibrous or connective tissues that derives from mesenchymal tissue.
Identifier: DOID:0050871
Synonyms: fibromas; fibromatoses; fibromatosis; Fibromyxoma; fibromyxomas; myxofibroma
Parent terms: is a connective tissue benign neoplasm; is a Fibrous Tissue Neoplasms
Child terms with annotated genes: uterine fibroid (17); ossifying fibroma (1); Aggressive Fibromatosis (2)
Evidence codes: IEA electronic annotation

Associated genes (4):
- Brf (Brf RNA polymerase III subunit): implicated via orthology, IEA based on Brf1 (Rno)
- Ccn (Ccn): marker via orthology, IEA based on CCN2 (Hsa)
- Pvr (PDGF- and VEGF-receptor related): implicated via orthology, IEA based on PDGFRA (Hsa)
- Spn28Dc (Serpin 28Dc): implicated via orthology, IEA based on SERPINE1 (Hsa)

Further genes annotated to more specific terms (20):
Ama, Apc, Apc2, chico, Col4a1, DIP-alpha, DIP-beta, DIP-epsilon, DIP-eta, DIP-gamma, DIP-iota, DIP-kappa, DIP-lambda, DIP-theta, DIP-zeta, gig, gw, Mnn1, Nuak, vkg
